Organism: Drosophila melanogaster
Source: TFLink, small- and large-scale evidence (part 1 of 2)

Targets (4640):
1, 14-3-3epsilon, 14-3-3zeta, 18w, 18w-RA, 4E-T, a, a6, Aatf, Aats-lys-RC, ABCD, Abcd3, abd-A, Abd-B, Abl, Abp1, abs, Ac76E, Acadvl, ACAT, Acat2, Acbp1, ACC, AcCoAS, Ace,
achi, Ack-like, Acn, Acsl, Acsl-RA, ACSL1, Act42A, Act5C, Actn, Actn3, ACXD, Acyp2, Ada2b, Ada3, AdamTS-A, Adar, Adck1, ADD1, Adf1, Adgf-A, Adgf-A2, AdipoR, Adss, Aduk, Ae2,
Afg3l2, aft, Afti, AGBE, AGBE-RA, ago, AGO1, Agpat1, Agpat4, Agps, agt, Ahcy, AIMP1, AIMP3, Ak3, Ak6, aKap4, AkhR, Akr1B, AlaRS-m, alc, Ald1, Aldh, Aldh-III, Aldh-III-RE,
Aldh-III-RI, Aldh-RA, Aldh7A1, Alg-2, Alg1, Alg13, Alg2, Alg3, Alg9, Alh, Alh-RI, Alhambra, alien, AlkB, Alms1a, Alp1, Alp12, alph, alph-RE, alpha-Cat, alpha-catenin-related-RA, alpha-Catr, alpha-Est1, alpha-Est10, alpha-Man-Ia,
alpha-Man-Ib, alpha-Man-IIb, alphaKap4, alphaSnap, alphaTub84B, alphaTub84D, Alr, AlstR-RB, alt, AMPdeam, Amph, AMPKalpha, ana2, ana3, anchor, Ank, Ankle2, anne, anox, Anp, Anp32a, Ant2, AnxB10, AnxB11, AnxB9,
aop, aos, ap, AP-1gamma, AP-1sigma, AP-1sigma-RA, AP-2alpha, AP-2sigma, Apc, aPKC, apolpp, Appl, Aprt, Aps, apt, apt-RB, Apt1, AQP, aqz, aralar1, Arc1, Arf1, Arf4, ArfGAP1, ArfGAP3,
Arfip, Arfrp1, Argk2, Argp, ArgRS, ari-1, ari-2, Ark-RB, Arl4, armi, Arms, Arp10, Arp3, Arpc1, Arpc3B, Arpc4, arr, Art1, Art3, Art4, Art7, Art8, arx, Asap, Asator,
Asciz, asf1, ash1, ash2, asl, ASPP, AspRS, asrij, ast, AstA-R1, AstC, Asx, ATbp, Atet, Atf3, Atg1, Atg13, Atg14, Atg16, Atg18a, Atg18b, Atg2, Atg6, Atg8a, Atg9,
atl, Atox1, ATP6AP2, ATP7, ATP8A, ATP8B, Atpalpha, ATPsynB, ATPsynbeta, ATPsynC, ATPsynD, ATPsyndelta, ATPsynE, ATPsynF, ATPsyngamma, ATPsynO, Atx2, Atxn7, aurA, aus, aux, ave, awd, Axn, Axs,
Axs-RB, Axud1, B-H1, B4, B52, bab2, babo, Bacc, baf, Baldspot, ball, bam, bark, baz, bbc, bbc-RB, bbg, bbg-RC, BBIP1, BBS1, BBS1-RA, bbx, bc10, Bcat, bcd,
BcDNA, BcDNA.GH02439, BcDNA.GH02712, BcDNA.GH03108, BcDNA.GH04637, BcDNA.GH06032, BcDNA.GH06193, BcDNA.GH07921, BcDNA.GH08789, BcDNA.LD22679, BcDNA.LD34475, bchs, BCL7-like, bcn92, Bdbt, bdg, be, beat-Ia, beat-Ia-RA, beat-IIIc, beg, bel, Bem46, ben, Best1,
Bet3, Bet5, beta-Man, beta-PheRS, beta4GalNAcTA, beta4GalNAcTB, beta4GalT7, betaCOP, betaTub56D, betaTub60D, BG642312, Bgb, bgcn, bi, BI-1, bic, BicD, Bicra, Bin1, bin3, bip1, bl-RB, Blos4, blot, blot-RB,
blot-RC, blow, blow-RA, blow-RB, blp, blw, bmm, BNIP3, bnl, boca, bocks, BOD1, Boh2, bol, bon, Boot, bora, BORCS5, BORCS6, BORCS7, botv, Br140, brat, Brca2, Bre1,
Bro, Brr2, bru-2-RE, bru2, Bruce, Bruce-RA, brun, brv3, BRWD3, brwl, bs, bsf, Bsg, BTBD9, btd, BthD, Btk, btn, btn-RA, Btnd, Bub1, Buffy, bug, Bulli, bun,
bves, bwa, Bx, Bx42, by, bys, c(3)G, c11.1, c12.1, c12.2, C15, C1GalTA, C3G, ca, cact, cad, Cad87A, Cad96Ca, Cadps, Caf1-105, Caf1-105-RA, Caf1-180, Caf1-180-RB, CAHbeta, cal1,
CalpA, Calr, Cals, Cam, CaMKII, Camp, Camta, cana, CanA-14F, CanB2, Cap-G, Cap-H2, Cap-H2-RB, Capr, caps, car, cas, CASK, caup, Cbl, Cbp20, Golgin97, cbt, Ccdc114, CCDC53,
Ccdc85, CCHa1-R, CCT1, CCT2, CCT4, CCT5, Cct5-RB, CCT8, Ccz1, CD98hc, CDase, Cdc14, Cdc27, Cdc2rk, cdc2rk-RA, Cdc45, Cdc50, Cdc6, Cdc7, Cdep, cdi, cdi-RA, Cdk12, Cdk2, CDK2AP1,
Cdk4, cdm, Cds, ced-6, CenG1A, Cep135, Cep164, Cerk, Cftr, cg, cg-RF, CG10011, CG10026, CG10057, CG10068, CG10098, CG10137, CG10139, CG10147, CG10171, CG10177, CG10185, CG10195, CG10209, CG10232,
CG10249-RJ, CG10254, CG10260-RB, CG10283, CG10283-RB, CG10286, CG10332, CG10338, CG10343, CG10347, CG10353, CG10353-RD, CG10355, CG10366, CG10373-RA, CG10376, CG10383, CG10395, CG10418, CG10433, CG10444, CG10445, CG10462, CG10466, CG10512,
CG10512-RA, CG10516, CG10543, CG10543-RC, CG10565, CG10576, CG10581, CG10584, CG10600, CG10602, CG10631, CG10646, CG10731, CG10731-RA, CG10738, CG10738-RA, CG1074, CG10809, CG10853, CG10854, CG10863, CG10864, CG10874, CG10874-RB, CG10898,
CG10914, CG1092, CG10931, CG10947, CG10959, CG10962, CG10973, CG1103, CG11030, CG11044, CG1105, CG11050, CG11076, CG11089, CG11095, CG11109, CG11110, CG11123, CG11127, CG11138-RC, CG11149, CG11151, CG1116, CG11180, CG11180-RA,
CG11198-RA, CG11247, CG11279, CG11279-RA, CG11333, CG11360, CG11362, CG11367, CG11396, CG11398, CG11403, CG11413, CG11414, CG1142, CG11426, CG11444, CG11454, CG11456, CG1146, CG11474, CG11523, CG11537, CG11537-RA, CG11590, CG11608,
CG11608-RA, CG11617, CG11638, CG11638-RA, CG11655, CG11674, CG11686, CG11714, CG1172, CG11737, CG11756, CG11771, CG11777, CG11777-RA, CG11779, CG11779-RA, CG11779-RB, CG11788, CG11790, CG11815, CG11825, CG11828, CG11838-RB, CG11839, CG11839-RA,
CG11844-RB, CG11857, CG11859-RA, CG11870-RC, CG11872-RA, CG11873-RA, CG11882, CG11883, CG11885, CG11906, CG11935, CG11961, CG11963-RB, CG11964, CG11970, CG11980, CG11983, CG12010, CG12010-RB, CG12024, CG12024-RB, CG12025, CG12047, CG12054, CG12065,
CG12075, CG12081, CG12093, CG12112, CG12118, CG12121, CG12123, CG12134, CG12159, CG12159-RA, CG12194, CG12204, CG12211, CG12214-RB, CG12236, CG12237, CG12258, CG12290, CG12321, CG12384, CG12391, CG12395, CG12402, CG12499, CG12541,
CG12560, CG12567, CG12567-RC, CG12567-RE, CG12608, CG12617, CG12617-RA, CG12643, CG1265, CG12698, CG12702, CG1271, CG12713, CG12728, CG12730, CG12765-RA, CG12768, CG12772-RA, CG12818, CG12828, CG12828-RA, CG12848, CG12849, CG12851, CG12877,
CG12896, CG12920, CG12929, CG12929-RA, CG12929-RB, CG12974, CG12986, CG12991, CG13001, CG13004, CG13004-RA, CG13045, CG13077, CG13084, CG13084-RA, CG13085, CG13086, CG13087-RA, CG13088, CG13088-RA, CG1309, CG13123, CG13151, CG13151-RA, CG1316,
CG13177, CG13185, CG13192, CG13284, CG13284-RB, CG13293, CG13319, CG13326, CG13334, CG13339, CG13339-RA, CG13365, CG13366-RB, CG13414, CG1344, CG13484, CG13501, CG13531, CG13551, CG13560, CG13560-RA, CG13585, CG13599, CG1360, CG13603,
CG13630, CG13631, CG13654, CG13689, CG13692, CG13707, CG1371, CG13748, CG13751, CG13760, CG13760-RB, CG13762-RB, CG13775, CG13775-RA, CG13776, CG13784, CG13800-RA, CG13806, CG13810, CG13810-RA, CG13868, CG13876, CG13876-RA, CG13893, CG13895,
CG13896, CG13907, CG13912, CG13917, CG13928, CG13949, CG13955, CG13970, CG13970-RA, CG13982, CG13994, CG14052, CG14085, CG14135, CG1416, CG14186, CG14196, CG14200, CG14200-RA, CG14207, CG14207-RA, CG14220, CG14223, CG14235-RA, CG14244,
CG14252, CG14253, CG14292, CG14292-RA, CG14309, CG14312, CG14322, CG14326, CG14339, CG14352, CG14353-RA, CG1440, CG14401, CG14408, CG14408-RC, CG14411, CG14414, CG14434, CG14450, CG14450-RA, CG14464, CG14478, CG14480, CG14502, CG14545,
CG14561, CG14562, CG14609, CG14610, CG14629, CG1463, CG14630, CG14630-RA, CG14635, CG14635-RA, CG14641, CG14645, CG14646, CG14647, CG14650, CG14656-RA, CG14657, CG14664, CG14664-RA, CG1468, CG14693, CG14696, CG14696-RA, CG14710, CG14712,
CG14715, CG14755-RA, CG14762, CG14762-RA, CG14786-RA, CG14795, CG1486, CG14860, CG14883, CG14903, CG1492, CG14929-RA, CG14965, CG14967-RA, CG14968, CG14969, CG14971, CG14982, CG14985, CG14985-RB, CG14990, CG14990-RA, CG14995, CG14995-RC, CG14995-RD,
CG15011, CG15012, CG15025, CG15073, CG15082, CG15083, CG15097, CG15098, CG15111, CG15117, CG15117-RC, CG15118, CG15120, CG15120-RA, CG1513, CG15141, CG15160, CG15208, CG15211, CG15213, CG15237, CG15246, CG15267-RA, CG15279, CG1532,
CG15335-RB, CG15347, CG15347-RB, CG15356, CG15356-RA, CG15362, CG15365, CG15375, CG15390, CG15404, CG15404-RA, CG15432, CG15435, CG15445, CG15482, CG15514, CG15517, CG15528, CG15530, CG15533, CG15533-RA, CG15536, CG15561, CG15601, CG15602,
CG15609-RE, CG15706, CG15715, CG15739, CG15742, CG15742-RC, CG15744-RA, CG15747, CG1575, CG15784, CG15814, CG1582, CG15822, CG15824, CG15861, CG15877, CG15916, CG1607, CG1620, CG1622, CG1628, CG1632, CG1636, CG1637, CG1648,
CG1663, CG16700, CG1671, CG16711, CG16718-RB, CG16721, CG16751, CG1677, CG16779, CG16779-RA, CG16787, CG16804, CG16833-RB, CG16888, CG16903, CG16908-RA, CG16936-RA, CG16971, CG16989, CG17019, CG17078, CG17090-RA, CG17110, CG17127, CG17127-RA,
CG17145, CG17209-RC, CG17224, CG17249, CG17264, CG17266, CG17271, CG17327, CG17337-RA, CG1737, CG17370-RC, CG17385, CG17454-RA, CG17490, CG17494-RB, CG1750, CG17544, CG17570, CG17574, CG17597, CG17625, CG1764, CG17646, CG17646-RA, CG17652,
CG17660, CG17681, CG17681-RA, CG17689-RA, CG17721, CG17734, CG17734-RB, CG17735-RB, CG17746, CG17834, CG17841, CG17855, CG17883, CG17928, CG17977, CG18011, CG18065-RA, CG18081, CG1809, CG1812, CG18135, CG18135-RA, CG18135-RC, CG18135-RD, CG18259,
CG18262, CG18343, CG18418, CG18418-RA, CG18428, CG18428-RA, CG18528, CG18659, CG18659-RA, CG18766, CG18815-RA, CG1896, CG1910, CG1941, CG1943, CG1951, CG1965, CG1983, CG1998, CG2003, CG2006, CG2017, CG2059, CG2082, CG2124,
CG2147, CG2159, CG2186, CG2202, CG2211, CG2218, CG2224, CG2225, CG2246, CG2260, CG2310, CG2321, CG2519, CG2604, CG2641, CG2656, CG2701, CG2747, CG2765, CG2767, CG2790, CG2794, CG2852, CG2865, CG2875,
CG2887, CG2889, CG2909, CG2921, CG2924, CG2926, CG2931, CG2972, CG2991, CG2993, CG30001, CG30015, CG30020, CG30022, CG30046-RB, CG30059, CG30065, CG3009, CG30094-RA, CG30096, CG30099, CG30105, CG30120, CG30122, CG30122-RB,
CG30279, CG30289, CG30346, CG30349, CG3036, CG30377, CG30377-RA, CG30379, CG3038, CG30380, CG30387-RG, CG30389, CG30394, CG3040, CG30414-RA, CG30427, CG30427-RC, CG30428, CG30440, CG3045, CG30466, CG30466-RA, CG30484, CG30484-RA, CG30492,
CG30492-RE, CG3061, CG3085, CG31033-RB, CG31033-RE, CG31038, CG31038-RC, CG3104, CG31041, CG31041-RA, CG31063, CG31064, CG31064-RE, CG31075, CG31100, CG31122, CG31123, CG31125, CG31140, CG31140-RC, CG31141, CG31149-RA, CG31211, CG31224, CG31232,
CG31279, CG31279-RB, CG31287, CG31287-RA, CG31367-RA, CG31368, CG31381, CG31381-RA, CG31388-RA, CG31493, CG31495, CG31516, CG31522, CG31522-RD, CG31612, CG31619-RB, CG31626, CG31626-RB, CG3163, CG31636-RA, CG31637, CG3164, CG31650, CG31678, CG3168,
CG31688, CG31705, CG31710, CG31729, CG31751, CG31763-RA, CG31798, CG31808-RC, CG31810, CG31886, CG31898, CG31917, CG31928, CG31974, CG3198, CG31998, CG31998-RA, CG32016-RC, CG32017, CG32022, CG32061, CG32066, CG32091, CG32107, CG32107-RA,
CG32133-RA, CG32176, CG32194, CG32195, CG32195-RA, CG32221, CG32249, CG3225, CG3226, CG32263-RA, CG32264, CG32264-RB, CG32264-RE, CG32264-RF, CG32267, CG32280, CG32301, CG32301-RC, CG32306-RD, CG32318, CG32365, CG32369, CG32409, CG32425, CG32428,
CG32428-RA, CG32436, CG32440, CG32452, CG32452-RB, CG32473, CG32473-RA, CG32473-RB, CG32473-RC, CG32512, CG32521-RA, CG3253, CG32547, CG32554, CG32573, CG32573-RA, CG32626-RD, CG32645, CG32679, CG32679-RA, CG32685-RC, CG32695, CG32700, CG32705, CG32717-RA,
CG32756, CG32767, CG32767-RB, CG3277, CG32772, CG32782-RC, CG32812, CG32832, CG32856, CG32955, CG32982, CG33017, CG33017-RB, CG33047, CG33062, CG3308, CG33080, CG33082-RA, CG33111, CG33116, CG33138-RA, CG33144, CG33154, CG33155, CG33170,
CG33170-RA, CG33171-RE, CG33177, CG33199, CG33203, CG33217, CG33228, CG33228-RA, CG33232-RA, CG33256-RA, CG33260-RB, CG33260-RC, CG33272, CG33298, CG33453, CG33465, CG33465-RB, CG33474, CG33474-RA, CG33493, CG33493-RA, CG33494, CG33515-RA, CG33558-RA, CG3358,
CG33626, CG33632, CG33635, CG33635-RA, CG3364, CG33679, CG33679-RA, CG33691-RB, CG33714-RA, CG33792, CG3386, CG33932, CG33947, CG33964, CG33977-RA, CG33995, CG34001, CG34001-RA, CG34005, CG34005-RA, CG34005-RB, CG34015, CG34033, CG34033-RA, CG34039-RA,
CG34054, CG34054-RA, CG3407, CG34126, CG34126-RB, CG34132, CG34133, CG34159, CG34163, CG34164, CG3419, CG34199, CG34200, CG34203, CG34210, CG34244, CG3426, CG34288, CG34290, CG34293, CG34299, CG34308, CG34310, CG34313, CG34315,
CG34339-RB, CG34345, CG34347, CG34352-RA, CG34355, CG34359-RC, CG3436, CG3437, CG34370, CG34371-RA, CG34376, CG34396, CG34404, CG34417, CG34457, CG3500, CG3505, CG3511, CG3520, CG3534, CG3548, CG3552, CG3594, CG3609, CG3618,
CG3625, CG3626, CG3632, CG3651, CG3655, CG3662, CG3663, CG3679, CG3698, CG3704, CG3726, CG3732, CG3744, CG3764, CG3770, CG3777, CG3788, CG3793, CG3808, CG3829, CG3847, CG3862, CG3894, CG3902, CG3909,
CG3918, CG3919, CG3961, CG40045, CG40045-RA, CG4042, CG4049, CG4069, CG4080, CG4098, CG41099, CG4119, CG41378, CG41378-RA, CG41623-RA, CG4174, CG4199, CG42238, CG42238-RA, CG42245, CG42245-RA, CG42258, CG42260, CG42260-RA, CG42268,
CG42286-RA, CG42306, CG42313-RA, CG42321-RH, CG42324, CG42327, CG42331, CG42336, CG42340, CG42353, CG42354, CG42360, CG42361, CG42361-RA, CG4238, CG42388-RF, CG42389-RG, CG4239, CG42445, CG42495, CG42496, CG42497, CG42507, CG42512, CG42524,
CG42535, CG42535-RA, CG42536, CG42536-RA, CG42542, CG42568, CG42613, CG42663, CG42663-RB, CG4267, CG42674, CG42680, CG42694, CG42699, CG42714, CG42724, CG42788, CG42806-RB, CG4281, CG42813-RA, CG4282, CG42832, CG4291, CG4293, CG4294,
CG4297, CG43062-RA, CG43072-RA, CG43078, CG43102, CG43155, CG43163, CG43229, CG43245, CG43293, CG43322, CG43346, CG43367, CG4338, CG4360, CG43658, CG43736, CG43737, CG43739, CG43844, CG43886, CG43954, CG44194, CG44245, CG44249,
CG44286, CG44325, CG4440, CG4476, CG44774, CG4496, CG4497, CG45071, CG45085, CG45086, CG45088, CG45092, CG45218, CG45263, CG4554, CG45544, CG4565, CG4598, CG4611, CG4612, CG4615, CG4627, CG4630, CG46306, CG46309,
CG46311, CG46312, CG46385, CG4678, CG4707, CG4733, CG4806, CG4820, CG4822, CG4826, CG4856, CG4860, CG4884, CG4896, CG4927, CG4949, CG4970, CG4975, CG4984, CG4991, CG5004, CG5026, CG5043, CG5068, CG5080,
CG5087, CG5112, CG5114, CG5135, CG5149, CG5180, CG5196, CG5199, CG5214, CG5250, CG5254, CG5273, CG5274, CG5292, CG5339, CG5359, CG5439, CG5447, CG5455, CG5478, CG5510, CG5515, CG5535, CG5541, CG5558,
CG5567, CG5569, CG5592, CG5611, CG5674, CG5715, CG5726, CG5757, CG5758, CG5767, CG5776, CG5787, CG5793, CG5805, CG5822, CG5823, CG5835, CG5877, CG5885, CG5886, CG5913, CG5953, CG5973, CG5989, CG6000,
CG6001, CG6006, CG6023, CG6040, CG6094, CG6106, CG6126, CG6154, CG6163, CG6178, CG6191, CG6195, CG6230, CG6231, CG6236, CG6254, CG6282, CG6287, CG6294, CG6299, CG6310, CG6324, CG6325, CG6329, CG6333,
CG6340, CG6418, CG6420, CG6421, CG6425, CG6428, CG6429, CG6465, CG6470, CG6479, CG6482, CG6511, CG6547-RA, CG6583, CG6602, CG6607, CG6638, CG6656, CG6683, CG6685, CG6686, CG6689, CG6695, CG6707, CG6726,
CG6761, CG6788, CG6791, CG6833, CG6843, CG6854, CG6878, CG6923, CG6927, CG6928, CG6933, CG6961, CG6962, CG6983, CG6994, CG7006, CG7029, CG7044, CG7049, CG7071, CG7101, CG7120, CG7130, CG7148, CG7149,
CG7156, CG7168, CG7227, CG7231, CG7272, CG7275, CG7322, CG7341, CG7369, CG7379, CG7458, CG7460, CG7484, CG7488, CG7509, CG7518, CG7536, CG7546, CG7564, CG7627, CG7656, CG7692, CG7707, CG7737, CG7739,
CG7744, CG7747, CG7772, CG7785, CG7789, CG7824, CG7871, CG7878, CG7879, CG7881, CG7900, CG7906, CG7920, CG7943, CG7963, CG7966, CG7970, CG7974, CG7985, CG7987, CG7991, CG7997, CG8001, CG8003, CG8004,
CG8010, CG8026, CG8031, CG8034, CG8036, CG8051, CG8064, CG8089, CG8097, CG8112, CG8132, CG8159, CG8173, CG8176, CG8185, CG8187, CG8195, CG8229, CG8237, CG8243, CG8249, CG8272, CG8281, CG8312, CG8314,
CG8366, CG8389, CG8420, CG8435, CG8460, CG8461, CG8468, CG8478, CG8490, CG8500, CG8516, CG8520, CG8531, CG8547, CG8569, CG8578, CG8600, CG8613, CG8620, CG8642, CG8671, CG8673, CG8675, CG8677, CG8679,
CG8728, CG8765, CG8768, CG8777, CG8778, CG8788, CG8810, CG8814, CG8818, CG8834, CG8837, CG8839, CG8841, CG8861, CG8892, CG8908, CG8924, CG8927, CG8939, CG8950, CG9008, CG9018, CG9030, CG9107, CG9114,
CG9135, CG9143, CG9150, CG9171, CG9175, CG9215, CG9216, CG9281, CG9300, CG9304, CG9328, CG9330, CG9331, CG9344, CG9356, CG9380, CG9399, CG9406, CG9416, CG9436, CG9469, CG9471, CG9480, CG9485, CG9547,
CG9577, CG9599, CG9626, CG9643, CG9663, CG9674, CG9706, CG9752, CG9784, CG9795, CG9799, CG9839, CG9875, CG9896, CG9902, CG9919, CG9920, CG9921, CG9922, CG9932, CG9945, CG9966, CG9986, CG9988, CG9992,
chb, Chc, Chchd2, Chchd3, Chd1, Chd3, CheA56a, CheB38c, CheB42c, CheB42c-RA, CheB93b, CheB93b-RA, cher, CHES-1-like, CHES-1-like-RA, CHES-1-like-RB, Chi, chic, chico, chif, chinmo, chk, ChLD3, chm, chm-RA,
chn, Chpf, Chrac-14, Chrac-16, Chro, Chsy, Cht2, ci, CIAPIN1, cib, cic, cindr, Cip4, Cip4-RB, Cipc, Cirl, Ciz1, ck, Cka, CkIalpha, CkIIbeta, ckn, Cks30A, Claspin, Clbn,
ClC-c, Clic, CLIP-190, Cln3, Cln7, ClpX, cmet, Cmpk, cn, cN-IIIB, cnc, Cndp2, cni, cnk, cnn, cno, Cnx99A, Col4a1, colt, comm, comm2, comt, cona, Cont, conv,
Coq2, Coq5, Coq7, Coq9, cora, CoRest, Corin, corn, coro, corolla, Cortactin, corto, cos, COX5A, COX5B, COX6B, COX7AL2, COX7B, COX7C, COX8, Cp190, cpa, Cpes, cpo, Cpr,
Cpr60D, Cpr62Ba, Cpr62Ba-RB, Cpsf100, Cpsf160, Cpsf73, CPT2, crb, CrebA, CrebB, Creld, crim, Crk, croc, crok, crol, CROT, crp, Crtc, Cse1, Csk, Csl4, CSN3, CSN6, CSN7,
Csp, CstF64, csw, ct, CT19744, cta, CtBP, ctp, Ctps, Ctr9, ctrip, CtsL1, cuff, Cul1, Cul2, Cul3, Cul4, Cul5, cutlet, cv-2, cv-d, cwo, cyc, CycA, CycB,
CycB3, CycC, CycD, CycE, CycG, CycH, CycH-RA, CycK, Cyfip, CYLD, Cyp1, cyp33, Cyp40, Cyp4e2, Cyp6a16, Cyp6a2, Cyp6a20, Cyp6a9, Cyp6u1, cype, Cypl, cyr, CysRS, cyst, Cyt-b5,
Cyt-b5-r, Cyt-c-p, Cyt-c1, D12, D19B, D2hgdh, d4, da, DAAM, Dab, Dad, dah, dally, dao, Dap160, dare, Dark, Daxx, Dbct, dbeta3GnT, Dbp21E2, Dbp73D, Dbp80, Dci, dco,
Dcps, Dcr-2, Dcr-2-RA, DCTN2-p50, DCTN3-p24, DCTN5-p25, Dd, Deaf1, Dek, Dek-RC, del, Der-1, Df31, Dg, Dgk, Dgkepsilon, dgo, Dgp-1, dgt1, dgt3, Dh44, Dh44-R2, Dhc36C, Dhc64C, dhd,
Dhdds, Dhit, Dhpr, Dhx15, dia, Diap1, Diap2, Dic1, did, didum, didum-RC, Diedel, Dif, Dim1, Dip-B, DIP-epsilon, DIP1, DIP1-RB, DIP2, Dip2-RA, Dis3, Dis3-RA, disco-r, dj-1beta, Dlc90F,
dlg1, Dlg5, Dlic, Dlip2, dlp, dm1, dmGlut, dmpd, dmrt93B, dmt, Dmtn, Dna2, Dnaaf5, DnaJ-1, DnaJ-60, DNAlig3, dnc, dnr1, dnt, Doa, Doc2, dock, dod, Dolk, dome,
dop, dor, Dp, Dp1, dp22, dpa, DPCoAC, Dph2, Dph4, Dph5, Dpit47, Dpm3, dpp, DppIII, dpr1, dpr18, dpr2, dpr20, Dr, Drak, Drat, dre4, Drgx, drl, drm

Transcription factor: JIL-1 (JIL-1 kinase)
